Organism: Homo sapiens
Source: ChEA3 tissue library, innate immunity
Content: genes co-expressed with the factor in samples of this tissue

Co-expressed genes (300):
BEND4 ZNF500 RP11-766F14.2 HSPB9 RP11-462D18.2 AGAP4 RP4-800G7.2 SMCO1 PGAM1P7 RP11-212D19.4 KRTAP5-11 RP11-404K5.2 SLC9B1P4 OTOGL TPTE CTC-448F2.6 SRP72P2 DSG4 TMPRSS11GP SPATA31D4 GTPBP3 GRAMD4P7 AC105342.1 DEFB122 SPATA31D1
CTD-2026G22.1 FREM3 LDHAL6EP AP004289.1 NHP2P1 CILP RBMY2BP OR7E111P RP11-216M21.4 TLL1 COPS5P1 AC016561.1 RP11-536C10.20 GRXCR1 OR2K2 TCP11 TCF3P1 ISCA1P2 RP11-440D17.6 CH17-13I23.1 CTB-25J19.1 DPRX RSL24D1P11 AC006366.3 RP11-390P2.2
RP11-54I5.1 FRG2KP RP11-1079K10.1 ELOBP4 FOXD4L4 CH507-210P18.3 RBMY2AP RBMY2CP RBMY2DP RP6-22P16.1 RPL12P42 SAR1AP3 KRTAP9-1 MTATP6P27 MAS1LP1 MTCO1P17 SIGLECL1 RP1-151B14.9 KRT35 RP11-350E12.5 RPL7P56 GOLGA8VP CHCHD2P9 CFL1P6 CNTNAP3P5
RP11-697E2.7 RPSAP14 PAX6 ANKRD18CP HNRNPA3P11 DNAJA1P5 RTP1 SDCBPP1 RPS3AP34 DGKD ALG1L6P DCDC2B RP11-266L9.6 TLK2P1 PGAM2 RBMY2FP RNF17 ATP12A CFAP47 SCML2P2 R3HDML L3MBTL2 FAM110C RP11-467J12.2 TIMM44
NBPF7P RP11-403I13.4 CATSPERT LETM1P2 PARP15 SPATA31D3 RP11-23J9.6 RPS26P28 INPP5E CALCB ANKRD18B RP11-294C11.2 SLC5A11 LRRC71 DNAJC19P5 MAK16 ANGPTL3 SDE2 HIGD1B SLC26A7 RP11-526D8.7 PPP1R26P1 QSOX2 PPIL2 SAPCD1
NOC2LP1 RP11-1109M24.13 SHBG AC079807.3 NOC2LP2 RPS4XP5 RP1-261D10.1 SEPTIN7P1 RP11-532L16.1 NEMP2 ZNF572 MSTO2P TMPRSS15 BFSP2 GOLGA6L7 SOWAHA DNM1P46 FAM30B DEDD PTPRQ RP11-12J10.3 AMY2A TRIM11 WASHC2FP ZNF345
AC093162.5 ZNF214 TYR RP3-454G6.2 ERVK3-1 SSX3 PABPC4L LY6G6E DNAJC2 DXO NANOGP1 RP11-495P10.10 BRAP CDC7 QRSL1 SETP11 GRK7 NDUFB5P1 TRAF5 HCG9P5 RPL7P15 IL9RP3 CLK1 RP11-163E9.2 NFRKB
CWF19L2 RP11-504P24.3 RP11-694I15.7 CPSF6 ALG11 CLP1 PYROXD1 MCHR2 INTS7 RBAK RP11-266I3.1 XXCOS-LUCA11.5 VCPKMT DDHD1 HEPHL1 WBP2NL GLIPR1L1 ZNF7 RPL13AP6 TIMM23B NT5M RP11-78H18.2 TAS2R30 TMEM179 DNAH6
DOK7 PA2G4P4 LRRD1 RP11-401E5.2 CCDC158 ARGFXP1 UPP2 KRT19P2 ANKRD18A PDE6C PIM2 SZT2 PUM3 NOP14 KCNN2 IMMP2L SF1 ZNF195 PLA2G10 DRC3 TMPRSS2 HCFC1 TCP11L2 FHDC1 MKRN9P
USP36 KLKB1 NBEAP1 RPUSD2 FRG2C EWSR1 CYLC2 INSL4 VILL ZBTB20 RPIA RUNDC1 ADM5 MEF2D PABIR1 TPM4P1 FLRT1 HTR1D RP11-318C24.1 OTUD6A TCERG1L CCDC97 STAP1 RPL21P134 PAX1
SCN5A ZNF207 FAM86EP PCDHB13 ABCC13 ANKRD34C AGAP7P FUT3 RP11-64C12.3 RP11-89K11.1 PLA2G2C HYPK ZPR1P1 CCT6B GRAMD1C HDHD3 RBM14 STN1 CLK4 VPS36 LAMB4 CMYA5 FUNDC2P4 KRI1 ZBTB48
PPOX DDX50P1 WDR45 PRDM15 MAEL APELA FNBP4 AL136097.1 RP11-242D8.2 CIART LTO1 GRAP SRRT TRDN CCDC154 RP11-362F19.2 PEX26 PPRC1 THOC2 FAHD2CP FOXD4L5 AP000687.1 ARHGEF35 ANKRD36BP2 SRSF6

Transcription factor: AKAP8 (A-kinase anchoring protein 8)
